Organism: Homo sapiens
Source: miEAA, miRTarBase mature

microRNAs (2):
- hsa-miR-638
- hsa-miR-661

microRNA set: STARD10
